Organism: Homo sapiens
Source: DSigDB
Evidence: kinase inhibitor profiling, Roche panel

Targets (1):
- GSK3A (glycogen synthase kinase 3 alpha): Ki 7.94328 nM

Compound: kenpaullone
